Organism: Sus scrofa
Source: Gene Ontology annotations
Aspect: molecular function
Evidence codes: IEA electronic annotation

Genes annotated directly (1):
- SLC5A8 (solute carrier family 5 member 8): enables, IEA

GO term: short-chain fatty acid transmembrane transporter activity
Enables the transfer of short-chain fatty acids from one side of a membrane to the other. A short-chain fatty acid has an aliphatic tail containing fewer than 6 carbons.
Identifier: GO:0015636
Parent terms: is a fatty acid transmembrane transporter activity
Child terms with annotated genes: propionate transmembrane transporter activity (1)
